Organism: Rattus norvegicus
Source: miEAA, GO Annotations indirect mature

microRNAs (1):
rno-miR-130b-3p

microRNA set: positive regulation of T cell differentiation (GO:0045582)
